Organism: Homo sapiens
Source: Enrichr library Rummagene signatures
Set type: gene sets mined from supplementary tables of open-access papers
Resource: https://rummagene.com/

Labelled down (77):
- COQ9 (coenzyme Q9)
- RPS25 (ribosomal protein S25)
- CDC37 (cell division cycle 37, HSP90 cochaperone)
- KRT10 (keratin 10)
- ITGA11 (integrin subunit alpha 11)
- AS3MT (arsenite methyltransferase)
- COX7A2 (cytochrome c oxidase subunit 7A2)
- SDHB (succinate dehydrogenase complex iron sulfur subunit B)
- COQ6 (coenzyme Q6, monooxygenase)
- MYLK2 (myosin light chain kinase 2)
- PHYH (phytanoyl-CoA 2-hydroxylase)
- MYL11 (myosin light chain 11)
- OGN (osteoglycin)
- PDS5B (PDS5 cohesin associated factor B)
- RAB1C (RAB1C, member RAS oncogene family (pseudogene))
- RAB1B (RAB1B, member RAS oncogene family)
- TPM4 (tropomyosin 4)
- LUM (lumican)
- PSMC3 (proteasome 26S subunit, ATPase 3)
- TNNT1 (troponin T1, slow skeletal type)
- RPL7 (ribosomal protein L7)
- TPM2 (tropomyosin 2)
- FAM162A (family with sequence similarity 162 member A)
- ALPL (alkaline phosphatase, biomineralization associated)
- COQ8A (coenzyme Q8A)
- SEPTIN11 (septin 11)
- COPS2 (COP9 signalosome subunit 2)
- EEF1D (eukaryotic translation elongation factor 1 delta)
- TCAP (titin-cap)
- ANXA2 (annexin A2)
- SPTA1 (spectrin alpha, erythrocytic 1)
- RANBP1 (RAN binding protein 1)
- ARF5 (ARF GTPase 5)
- RAB5B (RAB5B, member RAS oncogene family)
- SAR1A (secretion associated Ras related GTPase 1A)
- KRT6A (keratin 6A)
- ANXA3 (annexin A3)
- TNNC1 (troponin C1, slow skeletal and cardiac type)
- ST13P5 (ST13, Hsp70 interacting protein pseudogene 5)
- KRT6C (keratin 6C)
- CAPN3 (calpain 3)
- ATP2A2 (ATPase sarcoplasmic/endoplasmic reticulum Ca2+ transporting 2)
- COL12A1 (collagen type XII alpha 1 chain)
- ANXA2P2 (annexin A2 pseudogene 2)
- GSR (glutathione-disulfide reductase)
- GLO1 (glyoxalase I)
- SMTNL2 (smoothelin like 2)
- DHRS1 (dehydrogenase/reductase 1)
- ACYP2 (acylphosphatase 2)
- PRELP (proline and arginine rich end leucine rich repeat protein)
- DHDH (dihydrodiol dehydrogenase)
- RAB8B (RAB8B, member RAS oncogene family)
- ABAT (4-aminobutyrate aminotransferase)
- TSG101 (tumor susceptibility 101)
- MYH4 (myosin heavy chain 4)
- CA3 (carbonic anhydrase 3)
- ASPN (asporin)
- ADPGK (ADP dependent glucokinase)
- ANXA5 (annexin A5)
- RAD23A (RAD23 nucleotide excision repair protein A)
- KRT2 (keratin 2)
- RBBP9 (RB binding protein 9, serine hydrolase)
- COQ7 (coenzyme Q7, hydroxylase)
- SSPN (sarcospan)
- KRT6B (keratin 6B)
- PMM2 (phosphomannomutase 2)
- COX7A2P2 (cytochrome c oxidase subunit 7A2 pseudogene 2)
- PLIN1 (perilipin 1)
- SRL (sarcalumenin)
- DDX39B (DExD-box helicase 39B)
- EHD3 (EH domain containing 3)
- PPP2R5C (protein phosphatase 2 regulatory subunit B'gamma)
- ST13 (ST13 Hsp70 interacting protein)
- ST13P4 (ST13, Hsp70 interacting protein pseudogene 4)
- RPS18 (ribosomal protein S18)
- HNRNPF (heterogeneous nuclear ribonucleoprotein F)
- PSMA1 (proteasome 20S subunit alpha 1)

Gene list: PMC6509138-42003 2019 405 MOESM4 ESM.xlsx-Comparison TASol-exclusively Down In Sol
Study: PMC6509138
